Organism: Macaca mulatta
Source: Gene Ontology annotations
Aspect: molecular function
Evidence codes: IEA electronic annotation

Genes annotated directly (3):
- MICAL3: enables, IEA
- MICAL2: enables, IEA
- MICAL1: enables, IEA

GO term: F-actin monooxygenase activity
Catalysis of the reaction: L-methionyl-[F-actin] + NADPH + O2 + H+ = L-methionyl-(R)-S-oxide-[F-actin] + NADP+ + H2O.
Identifier: GO:0120501
Parent terms: is a oxidoreductase activity, acting on paired donors, with incorporation or reduction of molecular oxygen, NAD(P)H as one donor, and incorporation of one atom of oxygen
